Organism: Homo sapiens
Source: Harmonizome dataset GeneRIF Biological Term Annotations
Set type: biological term
Association: gene-biological term associations from literature-supported statements describing functions of genes
Measurement: association by literature curation

Genes (8):
CDH5, CFTR, KCNN4, KDR, NME1, NME2, PIK3C2B, PRKAA1

Set: ndpkb
